Organism: Sus scrofa
Source: Gene Ontology annotations
Aspect: biological process
Evidence codes: IEA electronic annotation

Genes annotated directly (1):
- PLCG2 (phospholipase C gamma 2): involved in, IEA

GO term: response to yeast
Any process that results in a change in state or activity of a cell or an organism (in terms of movement, secretion, enzyme production, gene expression, etc.) as a result of a stimulus from a yeast species.
Identifier: GO:0001878
Parent terms: is a response to fungus
